Organism: Homo sapiens
Source: ChEA3 tissue library, other lower GI
Content: genes co-expressed with the factor in samples of this tissue

Co-expressed genes (300):
MRPL1 TMA16 SYF2 TBCA PDCD5 FAM133B RSBN1L SNRPB2 CWF19L2 CCDC174 EIF2S2 PET100 ZCCHC9 TMA7 NSA2 RBM8A NDUFC1 FRG1 SEM1 METAP2 MRPS21 SNRPD1 MESD NDUFA3 RSRC1
FRG1HP SNRNP27 KRTCAP2 WDR70 DDX18 UQCRQ RPL36AL ATP5MF NKAP POLR2I KNOP1 TMEM258 CBX3 PFDN1 WBP4 ZC3H8 FSAF1 ATP5MJ RSRC2 EIF3J OST4 MRPL33 UQCR11 EIF4E2 NSRP1
TRMT112 DDX21 EIF5B SUMO2 NDUFV2 LSM7 EMX2 RBX1 NDUFV3 UQCR10 NDUFB2 COX7A2 NDUFA2 NRDE2 CCDC59 TIMM8B SNRPF TCEAL9 SREK1IP1 ATP5IF1 TMBIM4 NOP58 CIRSR SPCS2 PHPT1
NAA38 TOMM5 ATP5ME SNRPD3 RPP21 COMMD6 YTHDC1 NDUFS5 GTF2H5 ATP5MG MRPL48 FKBP2 MRPL57 POLR2L VPS28 SNRNP35 ROMO1 SSBP1 SEC61G ZNHIT1 TMEM18 H4C3 TRAPPC4 PFDN2 CWC15
CTC-487M23.8 RPL34 ELOB RPL38 NDUFS8 ZCRB1 CFDP1 DPY30 MRPS15 TSLIG1 UQCC2 RAB13 SNU13 NDUFA12 MRPL52 TMCO1 MPLKIP RPS21 RBM34 UXT IFT22 EMC3 COX7C U47924.6 SEC11A
NDUFB4 NDUFAF3 RPS27L CIAO2B MEAF6 PUM3 NDUFB8 MICOS13 CETN2 S100A13 MRPL55 ATP5PF OTUB1 PSMD14 TMEM223 TOMM7 GTF3C6 NDUFB11 AHI1 SELENOK PSMD9 TMSB4XP4 UQCRH C11orf98 RNF7
DPM3 MED19 RPS29 NDUFB9 LSM3 TAF11 COX6C SSR4 NMT2 NDUFB7 NDUFA13 COX6B1 SAP18 DDX50 TXNDC17 BLOC1S1 CINP PTRH2 NDUFAF2 ZRSR2 COXFA4 PSMC1 MRPL40 FAU NDUFA6
TRAPPC2L MRPS33 CHCHD1 ABCF1 ATP5MK PDAP1 EMC4 NEDD8 YAF2 RPAIN GADD45GIP1 TRAPPC1 RPL36 PFDN5 MAPK9 SERF2 SURF6 ZCCHC17 FMC1 LAMTOR2 PRP4K ZCCHC10 MRPL53 PAM16 SNRPG
C12orf57 NME3 MRPL27 ENY2 SF3B6 INO80B UBL5 PIN4 ZNF90 CMSS1 TIMM44 COX7B SDCCAG8 BOLA2B PTRHD1 PFDN4 SCNM1 LDLRAD2 U2AF1 RP11-449H3.3 MITD1 APRT SPCS1 BOLA3 SRP14
BEX3 RPL26L1 AC016739.2 UFC1 DYNC1I2 TOMM6 UQCC5 ATP6V1F MRPL24 POLR2F NBDY COX5B LARP7 PHKG1 NHP2 PMS2P1 HSPBP1 ANAPC11 TIMM17B NUDC COPE TRMT10B MICOS10 DNAJC19 COX16
MRPS11 TRAPPC5 CHMP2A BORCS7 DDX27 RNF181 C1orf35 H3-3A MRPL22 PSMB1 SCAND1 DRG1 MRPL20 CCDC167 SMIM7 RPS15 RPS26 PBDC1 RPS28 BUD31 PQBP1 NDUFA1 PHAX RPP38 RPS13
SERF1B GPATCH4 NELFE IFT20 CEP63 MRPL51 COX4I1 SELENOS COX6A1 H2AJ UBA52 TECR RPF1 DGUOK MRPS17 MAGOH POLR1C ASCC1 COPS9 IFT43 COMMD1 COX14 BRD3 CCDC124 NAA20

Transcription factor: CEBPZ (CCAAT enhancer binding protein zeta)
